Organism: Mus musculus
Source: Mouse Genome Informatics, Mammalian Phenotype annotations of single-gene genotypes

Genes whose perturbation gives this phenotype (219):
- Ist1: Ist1<em1(IMPC)J>/Ist1<+>
- Try10: Try10<em1(IMPC)J>/Try10<em1(IMPC)J>
- Nadsyn1: Nadsyn1<tm1b(KOMP)Wtsi>/Nadsyn1<tm1b(KOMP)Wtsi>
- Myh10: Myh10<tm3.1Rsad>/Myh10<tm3.1Rsad> PMID:24825879
- Scarb1: Scarb1<tm1b(EUCOMM)Wtsi>/Scarb1<+>
- Adipoq: Adipoq<tm1Ish>/Adipoq<tm1Ish> PMID:23684624
- Ace2: Ace2<tm1Cof>/Y PMID:16878172
- Hipk3: Hipk3<tm1b(EUCOMM)Hmgu>/Hipk3<tm1b(EUCOMM)Hmgu>
- Ryr2: Ryr2<tm1.1Msnr>/Ryr2<tm1.1Msnr> PMID:17431507; Ryr2<tm2.1Wex>/Ryr2<tm2.1Wex> PMID:21098440; Ryr2<tm3.1Hhv>/Ryr2<+> PMID:25775566; 4 more
- Cacna2d2 (calcium channel, voltage-dependent, alpha 2/delta subunit 2): Cacna2d2<tm1Svi>/Cacna2d2<tm1Svi> PMID:15331424
- Lama4: Lama4<tm1Ktry>/Lama4<tm1Ktry> PMID:16204254
- Braf: Braf<tm1Zim>/Braf<tm1Zim> PMID:9207797
- Hdac2: Hdac2<tm1.2Eno>/Hdac2<tm1.2Eno> PMID:17639084
- Snx29: Snx29<tm1b(EUCOMM)Hmgu>/Snx29<tm1b(EUCOMM)Hmgu>
- Vegfa: Vegfa<tm1Pec>/Vegfa<tm1Pec> PMID:10229225
- Bmp10 (bone morphogenetic protein 10): Bmp10<tm1Shou>/Bmp10<tm1Shou> PMID:15073151
- Thbs1: Thbs1<tm1Hyn>/Thbs1<tm1Hyn> PMID:19284971
- Wbp1l: Wbp1l<tm2b(EUCOMM)Hmgu>/Wbp1l<tm2b(EUCOMM)Hmgu>
- Fnip1: Fnip1<em1(IMPC)Ccpcz>/Fnip1<em1(IMPC)Ccpcz>
- Ccr6: Ccr6<tm1.1(KOMP)Vlcg>/Ccr6<tm1.1(KOMP)Vlcg>
- Atp8b1: Atp8b1<em1(IMPC)Tcp>/Atp8b1<em1(IMPC)Tcp>
- Ptpn18: Ptpn18<em1(IMPC)J>/Ptpn18<em1(IMPC)J>
- Fkbp4: Fkbp4<em1(IMPC)Mbp>/Fkbp4<em1(IMPC)Mbp>
- Kcna1: Kcna1<tm1Tem>/Kcna1<tm1Tem> PMID:20392939
- Ldhal6b: Ldhal6b<em1(IMPC)J>/Ldhal6b<em1(IMPC)J>
- Zbed6: Zbed6<em1(IMPC)J>/Zbed6<em1(IMPC)J>
- Dgkb: Dgkb<em1(IMPC)J>/Dgkb<em1(IMPC)J>
- Wars1: Wars1<tm1b(EUCOMM)Hmgu>/Wars1<+>
- Cyp27a1: Cyp27a1<tm1.1(KOMP)Vlcg>/Cyp27a1<tm1.1(KOMP)Vlcg>
- Tfap4: Tfap4<tm1.1(KOMP)Vlcg>/Tfap4<tm1.1(KOMP)Vlcg>
- Ppargc1b: Ppargc1b<tm1.1Avp>/Ppargc1b<tm1.1Avp> PMID:17090215
- Arid1a: Arid1a<m1Mag>/Arid1a<m1Mag> PMID:23129809
- Gnai2: Gnai2<tm1.1Rneu>/Gnai2<tm1.1Rneu> PMID:16456099
- Tead1: Tead1<Gt(ROSA5)Sor>/Tead1<Gt(ROSA5)Sor> PMID:7958896
- Slfn1: Slfn1<tm1.1(KOMP)Vlcg>/Slfn1<tm1.1(KOMP)Vlcg>
- Gla: Gla<tm1Kul>/Y PMID:22574107
- Scn1a: Scn1a<tm1.1Kzy>/Scn1a<+> PMID:24155976; Scn1a<tm1.1Kzy>/Scn1a<+> PMID:29329111
- Nedd4l: Nedd4l<tm1.2Blyg>/Nedd4l<tm1.2Blyg> PMID:18524855
- Cpeb2: Cpeb2<tm1.2Yshu>/Cpeb2<tm1.2Yshu> PMID:27810937
- Uhrf2: Uhrf2<tm1b(EUCOMM)Wtsi>/Uhrf2<tm1b(EUCOMM)Wtsi>
- Rfc5: Rfc5<em1(IMPC)J>/Rfc5<+>
- Mmp13: Mmp13<em1(IMPC)Ccpcz>/Mmp13<em1(IMPC)Ccpcz>
- Npas2: Npas2<tm1Slm>/Npas2<tm1Slm> PMID:17360665
- Inpp5d: Inpp5d<m5Btlr>/Inpp5d<m5Btlr>
- Dytn: Dytn<em1(IMPC)J>/Dytn<em1(IMPC)J>
- Brinp2: Brinp2<em1(IMPC)Wtsi>/Brinp2<em1(IMPC)Wtsi>
- Zfpm2: Zfpm2<tm1Sho>/Zfpm2<tm1Sho> PMID:10892744
- Smarcc2: Smarcc2<em1(IMPC)J>/Smarcc2<+>
- Rgs6 (regulator of G-protein signaling 6): Rgs6<tm1Lex>/Rgs6<tm1Lex> PMID:20864673
- Gja1: Gja1<tm4Kwi>/Gja1<tm4Kwi> PMID:15282340; Gja1<tm6.1(Gjb3)Kwi>/Gja1<tm6.1(Gjb3)Kwi> PMID:16449318; Gja1<M1Jrt>/Gja1<+> PMID:16155213; 2 more
- Clock: Clock<m1Jt>/Clock<m1Jt> PMID:17360665; Clock<em1(IMPC)Ccpcz>/Clock<em1(IMPC)Ccpcz>
- Syne1: Syne1<tm1.1Mcn>/Syne1<tm1.1Mcn> PMID:19008300
- Prkag2: Prkag2<tm1.1Geno>/Prkag2<tm1.1Geno> PMID:29097735
- Chfr: Chfr<tm1a(KOMP)Wtsi>/Chfr<tm1a(KOMP)Wtsi>
- 3425401B19Rik (RIKEN cDNA 3425401B19 gene): 3425401B19Rik<em1Liyu>/3425401B19Rik<em1Liyu> PMID:38950288
- Nrg1: Nrg1<tm1Leth>/Nrg1<tm1Leth> PMID:8643489; Nrg1<tm1Zhou>/Nrg1<tm1Zhou> PMID:9789034
- Zfp280d: Zfp280d<em1(IMPC)Hmgu>/Zfp280d<em1(IMPC)Hmgu>
- Cap2: Cap2<tm1e(EUCOMM)Wtsi>/Cap2<tm1e(EUCOMM)Wtsi> PMID:22945801
- Mc2r: Mc2r<tm1Dchi>/Mc2r<tm1Dchi> PMID:17989225
- Psors1c2: Psors1c2<em1(IMPC)Hmgu>/Psors1c2<+>
- Slc29a1: Slc29a1<tm2b(NCOM)Mfgc>/Slc29a1<tm2b(NCOM)Mfgc>
- Spag17: Spag17<tm1d(KOMP)Wtsi>/Spag17<tm1d(KOMP)Wtsi> PMID:23418344
- Asap1: Asap1<em1(IMPC)Wtsi>/Asap1<em1(IMPC)Wtsi>
- Nav1: Nav1<em1(IMPC)Mbp>/Nav1<em1(IMPC)Mbp>
- Nos3: Nos3<tm1Plh>/Nos3<tm1Plh> PMID:10652188; Nos3<tm1Unc>/Nos3<tm1Unc> PMID:8917564; Nos3<tm1Gdk>/Nos3<tm1Gdk> PMID:9468189; 2 more
- Smo: Smo<tm1b(KOMP)Wtsi>/Smo<+>
- Ak4: Ak4<em1(IMPC)Kmpc>/Ak4<em1(IMPC)Kmpc>
- Efna1: Efna1<tm1Jinc>/Efna1<tm1Jinc> PMID:20960543
- Hsf5: Hsf5<em1(IMPC)J>/Hsf5<em1(IMPC)J>
- Ace: Ace<tm3Unc>/Ace<+> PMID:9039095; Ace<tm3Unc>/Ace<tm3Unc> PMID:9039095
- Prss55: Prss55<em1(IMPC)Ccpcz>/Prss55<em1(IMPC)Ccpcz>
- P4ha3: P4ha3<em1(IMPC)J>/P4ha3<em1(IMPC)J>
- Wsb2: Wsb2<tm1b(EUCOMM)Hmgu>/Wsb2<tm1b(EUCOMM)Hmgu>
- Arl5a: Arl5a<em1(IMPC)J>/Arl5a<em1(IMPC)J>
- Enpp1: Enpp1<em1(IMPC)Ccpcz>/Enpp1<em1(IMPC)Ccpcz>
- Gabra2: Gabra2<em1(IMPC)H>/Gabra2<em1(IMPC)H>
- Mmaa: Mmaa<em1(IMPC)J>/Mmaa<em1(IMPC)J>
- Kcna7: Kcna7<em1(IMPC)J>/Kcna7<em1(IMPC)J>
- Hcn1 (hyperpolarization activated cyclic nucleotide gated potassium channel 1): Hcn1<M1Btlr>/Hcn1<M1Btlr>; Hcn1<em1(IMPC)H>/Hcn1<em1(IMPC)H>
- Ank2: Ank2<em1Melr>/Ank2<em1Melr> PMID:37182735
- Ikzf1: Ikzf1<m1Btlr>/Ikzf1<m1Btlr>; Ikzf1<m2Btlr>/Ikzf1<m2Btlr>
- Oplah: Oplah<tm1b(KOMP)Wtsi>/Oplah<tm1b(KOMP)Wtsi>
- Lmna: Lmna<tm3Stw>/Lmna<tm3Stw> PMID:15972724; Lmna<tm1.1Otin>/Lmna<tm1.1Otin> PMID:22030750; Lmna<Gt(S7-1F1)Sor>/Lmna<Gt(S7-1F1)Sor> PMID:21818413; 2 more
- Cand1: Cand1<em1(IMPC)Mbp>/Cand1<+>
- Adra1b: Adra1b<tm1Cta>/Adra1b<tm1Cta> PMID:15466664
- Lepr (leptin receptor): Lepr<db>/Lepr<db> PMID:12540618; Lepr<m8Btlr>/Lepr<m8Btlr>
- Acadvl: Acadvl<tm1Vje>/Acadvl<tm1Vje> PMID:16199475
- Cpxm2: Cpxm2<tm1Lex>/Cpxm2<tm1Lex> PMID:34916661
- Slc6a6: Slc6a6<em1(IMPC)Mbp>/Slc6a6<em1(IMPC)Mbp>
- Casq2: Casq2<tm1Kpfe>/Casq2<tm1Kpfe> PMID:16932808; Casq2<tm1Jse>/Casq2<tm1Jse> PMID:17607358; Casq2<tm2Jse>/Casq2<tm2Jse> PMID:17607358
- Dmp1: Dmp1<tm1.1(KOMP)Vlcg>/Dmp1<tm1.1(KOMP)Vlcg>
- Hcn4 (hyperpolarization-activated, cyclic nucleotide-gated K+ 4): Hcn4<tm1Rsei>/Hcn4<tm1Rsei> PMID:18219271; Hcn4<tm1Rsei>/Hcn4<+> PMID:18219271
- Dhrs4: Dhrs4<em1(IMPC)Hmgu>/Dhrs4<em1(IMPC)Hmgu>
- Ndufs4: Ndufs4<tm1.1Rpa>/Ndufs4<tm1.1Rpa> PMID:20534480; Ndufs4<tm1.1Rpa>/Ndufs4<tm1.1Rpa> PMID:22653057
- Trh: Trh<em1(IMPC)Tcp>/Trh<em1(IMPC)Tcp>
- Mindy2: Mindy2<em1(IMPC)H>/Mindy2<em1(IMPC)H>
- Atp2b3: Atp2b3<em1(IMPC)J>/Atp2b3<em1(IMPC)J>
- Camk2d: Camk2d<em1Mean>/Camk2d<em1Mean> PMID:32749237
- Tnnt2: Tnnt2<tm2.1Feah>/Tnnt2<+> PMID:27936050
- Gbe1: Gbe1<m1Yty>/Gbe1<m1Yty> PMID:21075835
- Ubap2l: Ubap2l<em1(IMPC)Bay>/Ubap2l<+>
- Hells: Hells<tm1b(EUCOMM)Wtsi>/Hells<+>
- Pts: Pts<tm1Ich>/Pts<tm1Ich> PMID:11517215
- Tnfrsf17: Tnfrsf17<tm1.1(KOMP)Vlcg>/Tnfrsf17<tm1.1(KOMP)Vlcg>
- Tmem62: Tmem62<em1(IMPC)Ccpcz>/Tmem62<em1(IMPC)Ccpcz>
- Dpp8: Dpp8<em1(IMPC)J>/Dpp8<em1(IMPC)J>
- Six1: Six1<em1(IMPC)Mbp>/Six1<+>
- Nutf2: Nutf2<tm1b(KOMP)Mbp>/Nutf2<+>
- Irgq: Irgq<em1(IMPC)J>/Irgq<em1(IMPC)J>
- Zdhhc16: Zdhhc16<tm1Goff>/Zdhhc16<tm1Goff> PMID:26644582
- Ddah1: Ddah1<tm1Pval>/Ddah1<+> PMID:17273169
- Bmal1 (basic helix-loop-helix ARNT like 1): Bmal1<tm1Bra>/Bmal1<tm1Bra> PMID:17360665
- Sh3pxd2b: Sh3pxd2b<Gt(GST_1527_E5)Lex>/Sh3pxd2b<Gt(GST_1527_E5)Lex> PMID:20137777
- Tex2: Tex2<em1(IMPC)J>/Tex2<em1(IMPC)J>
- Arrdc2: Arrdc2<tm1b(EUCOMM)Wtsi>/Arrdc2<tm1b(EUCOMM)Wtsi>
- Lmod3: Lmod3<em1(IMPC)Mbp>/Lmod3<em1(IMPC)Mbp>
- Ap4e1: Ap4e1<tm1b(KOMP)Wtsi>/Ap4e1<tm1b(KOMP)Wtsi>
- Gch1: Gch1<tm1.2Drg>/Gch1<tm1.2Drg> PMID:25557619
- Lep: Lep<tm1b(EUCOMM)Hmgu>/Lep<tm1b(EUCOMM)Hmgu>
- Smn1: Smn1<tm5(Smn1/SMN2)Mrph>/Smn1<tm5(Smn1/SMN2)Mrph> PMID:22802075
- Akap10: Akap10<Gt(RRC139)Byg>/Akap10<Gt(RRC139)Byg> PMID:17485678; Akap10<Gt(RRC139)Byg>/Akap10<+> PMID:17485678
- Maged1: Maged1<em1(IMPC)Mbp>/Maged1<em1(IMPC)Mbp>
- Rest: Rest<tm2b(EUCOMM)Wtsi>/Rest<+>
- Th: Th<tm1Tna>/Th<tm1Tna> PMID:7592982; Th<tm1Rpa>/Th<tm1Rpa> PMID:7715703; Th<tm2Rpa>/Th<tm2Rpa> PMID:7715703
- Kel: Kel<tm1Slee>/Kel<tm1Slee> PMID:19544475
- Calca: Calca<tm1Eme>/Calca<tm1Eme> PMID:10532808
- Chmp2b: Chmp2b<em1(IMPC)Mbp>/Chmp2b<+>
- Mef2a: Mef2a<tm1Eno>/Mef2a<tm1Eno> PMID:12379849
- Afap1l2: Afap1l2<tm1b(KOMP)Wtsi>/Afap1l2<tm1b(KOMP)Wtsi>
- Irag1: Irag1<tm1Jens>/Irag1<tm1Jens> PMID:15483626
- Scoc: Scoc<em1(IMPC)J>/Scoc<+>
- Pik3cb: Pik3cb<Gt(OST147188)Lex>/Pik3cb<Gt(OST147188)Lex>
- Cpa5: Cpa5<em1(IMPC)J>/Cpa5<em1(IMPC)J>
- Shox2: Shox2<tm2(SHOX_a)Ypc>/Shox2<tm2(SHOX_a)Ypc> PMID:21454626
- Dnajc13: Dnajc13<em1(IMPC)J>/Dnajc13<+>
- Gatm: Gatm<tm1b(KOMP)Wtsi>/Gatm<tm1b(KOMP)Wtsi>
- Topors: Topors<em1(IMPC)J>/Topors<em1(IMPC)J>
- Dennd5b: Dennd5b<em1(IMPC)Tcp>/Dennd5b<em1(IMPC)Tcp>
- Cela2a: Cela2a<tm1Bdr>/Cela2a<tm1Bdr> PMID:28386233
- Stk39: Stk39<tm2.1Arte>/Stk39<tm2.1Arte> PMID:25994507
- Ffar3: Ffar3<tm1Gzt>/Ffar3<tm1Gzt> PMID:21518883
- Tmem60: Tmem60<em1(IMPC)Ccpcz>/Tmem60<em1(IMPC)Ccpcz>
- Scn5a: Scn5a<tm1Pec>/Scn5a<+> PMID:11533705; Scn5a<tm1Agrc>/Scn5a<+> PMID:15809371; Scn5a<tm1Care>/Scn5a<+> PMID:17145985; 3 more
- Zfp593: Zfp593<em1(IMPC)J>/Zfp593<em1(IMPC)J>
- Platr4: Platr4<em#Dlsp>/Platr4<em#Dlsp> PMID:36347239
- Tbx3: Tbx3<tm1.1Moon>/Tbx3<tm2Moon> PMID:22203979; Tbx3<tm2.1Moon>/Tbx3<tm2.1Moon> PMID:22203979; Tbx3<tm3.2Moon>/Tbx3<tm3.2Moon> PMID:22203979
- Zscan10: Zscan10<Gt(285B6)1.1Cmhd>/Zscan10<Gt(285B6)1.1Cmhd> PMID:25111779
- Arv1: Arv1<em1(IMPC)J>/Arv1<em1(IMPC)J>
- Epas1: Epas1<tm1Rus>/Epas1<tm1Rus> PMID:9808618
- Lyzl1: Lyzl1<tm1Lex>/Lyzl1<tm1Lex>
- Tgfb1: Tgfb1<tm1Mki>/Tgfb1<tm1Mki> PMID:23503843
- Mir1a-2: Mir1a-2<tm1Dsr>/Mir1a-2<tm1Dsr> PMID:17397913
- Ighmbp2 (immunoglobulin mu DNA binding protein 2): Ighmbp2<nmd-2J>/Ighmbp2<nmd-2J> PMID:15069027
- Pla2g10: Pla2g10<tm1b(EUCOMM)Hmgu>/Pla2g10<tm1b(EUCOMM)Hmgu>
- Kl: Kl<kl>/Kl<kl> PMID:15037532; Kl<tm2Yin>/Kl<tm2Yin> PMID:15037532
- Pdc: Pdc<tm1Luhe>/Pdc<tm1Luhe> PMID:19959875
- Ubl7: Ubl7<em1(IMPC)Tcp>/Ubl7<em1(IMPC)Tcp>
- Ddc: Ddc<tm1.1Nwlh>/Ddc<tm1.1Nwlh> PMID:23275025
- Efcab14: Efcab14<tm1b(KOMP)Wtsi>/Efcab14<tm1b(KOMP)Wtsi>
- Lamtor3: Lamtor3<em1(IMPC)Hmgu>/Lamtor3<+>
- Masp1: Masp1<tm1.1(KOMP)Vlcg>/Masp1<tm1.1(KOMP)Vlcg>
- Ido1: Ido1<tm1.1Mkks>/Ido1<tm1.1Mkks> PMID:25602015
- Tnni3k: Tnni3k<B>/Tnni3k<B> PMID:37628941
- Atp1a1: Atp1a1<em1(IMPC)Ccpcz>/Atp1a1<+>
- Epha3: Epha3<tm1Abn>/Epha3<tm1Abn> PMID:17046737
- Cacna1c (calcium channel, voltage-dependent, L type, alpha 1C subunit): Cacna1c<tm5.1Hfm>/Cacna1c<tm5.1Hfm> PMID:21832054
- Agtr1a: Agtr1a<tm1Unc>/Agtr1a<tm1Unc> PMID:18497303
- Rxra (retinoid X receptor alpha): Rxra<tm1Rev>/Rxra<tm1Rev> PMID:7638202
- Hey2: Hey2<tm1Kkb>/Hey2<tm1Kkb> PMID:15297376
- Ly6g6f: Ly6g6f<em1(IMPC)Hmgu>/Ly6g6f<em1(IMPC)Hmgu>
- Mto1: Mto1<Gt(G019A03)Wrst>/Mto1<Gt(G019A03)Wrst> PMID:25506927
- Cacna1g: Cacna1g<tm1Hssh>/Cacna1g<tm1Hssh> PMID:16690884
- Bmp6: Bmp6<em1(IMPC)Ccpcz>/Bmp6<em1(IMPC)Ccpcz>
- Ncor1: Ncor1<tm1.1Anh>/Ncor1<tm1.1Anh> PMID:21239618
- Galc: Galc<m2Btlr>/Galc<m2Btlr>
- Ndufa7: Ndufa7<em1(IMPC)Bay>/Ndufa7<em1(IMPC)Bay>
- Myo6: Myo6<em1(IMPC)Tcp>/Myo6<em1(IMPC)Tcp>
- Thra: Thra<tm2Jas>/Thra<tm2Jas> PMID:11159823; Thra<tm1Brnt>/Thra<+> PMID:12869545; Thra<tm1Ven>/Thra<tm1Ven> PMID:9430637; 1 more
- Tyro3: Tyro3<em1(IMPC)Ccpcz>/Tyro3<em1(IMPC)Ccpcz>
- Lcorl (ligand dependent nuclear receptor corepressor-like): Lcorl<em1(IMPC)J>/Lcorl<em1(IMPC)J>
- Pepd: Pepd<tm1b(KOMP)Wtsi>/Pepd<tm1b(KOMP)Wtsi>
- Srsf5: Srsf5<em1Nju>/Srsf5<em1Nju> PMID:34622152
- Il33 (interleukin 33): Il33<tm1.1(KOMP)Vlcg>/Il33<tm1.1(KOMP)Vlcg>
- Ndufa6: Ndufa6<em1(IMPC)Bay>/Ndufa6<+>
- Asphd1: Asphd1<em1(IMPC)Ccpcz>/Asphd1<em1(IMPC)Ccpcz>
- Ptpn11: Ptpn11<tm1.1Ics>/Ptpn11<+> PMID:25288766
- Anapc7: Anapc7<em1(IMPC)J>/Anapc7<em1(IMPC)J>
- Adcy9: Adcy9<Gt(OST193739)Lex>/Adcy9<Gt(OST193739)Lex> PMID:28717248
- Slc8a1 (solute carrier family 8 (sodium/calcium exchanger), member 1): Slc8a1<tm1Hssh>/Slc8a1<tm1Hssh> PMID:11211878; Slc8a1<tm1Hssh>/Slc8a1<tm1Hssh> PMID:12754417
- Selenot: Selenot<em1(IMPC)Mbp>/Selenot<em1(IMPC)Mbp>
- Kcnh2 (potassium voltage-gated channel, subfamily H (eag-related), member 2): Kcnh2<tm1Hjd>/Kcnh2<tm1Hjd> PMID:12612061
- Trim55: Trim55<tm2b(EUCOMM)Hmgu>/Trim55<tm2b(EUCOMM)Hmgu>
- Itgb3: Itgb3<tm1Hyn>/Itgb3<tm1Hyn> PMID:17184791; Itgb3<tm1Hyn>/Itgb3<+> PMID:17184791
- Pdgfc: Pdgfc<tm1b(EUCOMM)Hmgu>/Pdgfc<+>
- Hcrt: Hcrt<tm1.1(KOMP)Vlcg>/Hcrt<tm1.1(KOMP)Vlcg>
- Tex21: Tex21<em1(IMPC)J>/Tex21<em1(IMPC)J>
- Lmtk2: Lmtk2<em1(IMPC)Mbp>/Lmtk2<em1(IMPC)Mbp>
- Mecp2: Mecp2<tm1.1Bird>/Y PMID:28159985; Mecp2<tm1.1Bird>/Mecp2<+> PMID:28159985; Mecp2<tm2Bird>/Y PMID:28159985
- Zfp541: Zfp541<em1(IMPC)J>/Zfp541<em1(IMPC)J>
- Ift81: Ift81<tm1b(EUCOMM)Wtsi>/Ift81<+>
- Dll1: Dll1<m1Mhda>/Dll1<+> PMID:19562077; Dll1<tm1Gos>/Dll1<+> PMID:19562077
- Dsp: Dsp<rul>/Dsp<rul> PMID:25659760; Dsp<rul>/Dsp<+> PMID:25659760
- Nucb2: Nucb2<Gt(OST287865)Lex>/Nucb2<Gt(OST287865)Lex>
- Cacna1d: Cacna1d<tm1Jst>/Cacna1d<tm1Jst> PMID:10929716
- Tnnc1: Tnnc1<tm1.1Jrpi>/Tnnc1<tm1.1Jrpi> PMID:28235781
- Foxp1: Foxp1<tm1Eem>/Foxp1<tm1Eem> PMID:15342473
- Tnf: Tnf<tm2Gkl>/Tnf<+> PMID:29618659
- Chd4: Chd4<em1Flc>/Chd4<em1Flc> PMID:37254794
- Sfswap: Sfswap<em1(IMPC)J>/Sfswap<+>
- Npy1r: Npy1r<tm1Tped>/Npy1r<tm1Tped> PMID:15652259
- Rab3gap2: Rab3gap2<tm1b(KOMP)Wtsi>/Rab3gap2<tm1b(KOMP)Wtsi>
- Slc29a3: Slc29a3<em1(IMPC)Mbp>/Slc29a3<em1(IMPC)Mbp>
- Tat: Tat<em1(IMPC)J>/Tat<em1(IMPC)J>
- Pzp2: Pzp<tm1Lex>/Pzp<tm1Lex>
- Klhl40: Klhl40<tm1(KOMP)Vlcg>/Klhl40<tm1(KOMP)Vlcg> PMID:24960163
- Spa17: Spa17<em1(IMPC)J>/Spa17<em1(IMPC)J>
- Ntf3 (neurotrophin 3): Ntf3<tm1Jae>/Ntf3<+> PMID:11015591; Ntf3<tm1Par>/Ntf3<tm1Par> PMID:8841198
- Ppargc1a: Ppargc1a<tm1Dpk>/Ppargc1a<tm1Dpk> PMID:15760270
- Unc45a: Unc45a<tm1b(EUCOMM)Hmgu>/Unc45a<+>

Further genes annotated to more specific terms (56):
Cd46 Siral2 Tor1a Dcps Sp4 Brd3 Ccdc28a Slc30a5 Eif4b Rnf166 Ndrg1 Obp2b Got1 Spg11 Efhb Ehhadh Golt1b 1700030J22Rik Lsm1 Gabre Il18r1 Tbcc Calm1 Agpat1 Rnd2
Zdhhc22 Cox7a2l Vgf Tg Tmem203 Popdc2 Eif3k Ogn Spty2d1 Scarb2 Popdc1 Egfr Btnl4 Scn10a P3h1 Pygm Smad7 Ndufa8 Calm2 Senp2 Mmab Trip13 Pla2g5 Spock1 Smpdl3a
Ctps2 Gbp2 Pcm1 Sppl3 Impact Tox

Phenotype: decreased heart rate
fewer than average resting heart beats per minute, usually measured by the number of times the heart ventricles contract per unit of time, usually per minute
Identifier: MP:0005333
Synonyms: bradycardia; bradyrhythmia; reduced heart rate
Parent terms: is a abnormal heart rate
Child terms with annotated genes: prolonged RR interval (133); sinus bradycardia (14)
